Organism: Rattus norvegicus
Source: Gene Ontology annotations
Aspect: molecular function
Evidence codes: IBA biological aspect of ancestor; IEA electronic annotation; ISO sequence orthology

Genes annotated directly (1):
- Lipt2: enables, IEA; IBA; ISO

GO term: lipoyl(octanoyl) transferase activity
Catalysis of the reaction: L-lysyl-[protein] + octanoyl-[ACP] = H+ + holo-[ACP] + N6-octanoyl-L-lysyl-[protein].
Identifier: GO:0033819
Synonyms: lipoate/octanoate transferase activity; lipoyl (octanoyl)-acyl carrier protein:protein transferase activity; lipoyl (octanoyl)-acyl-carrier-protein-protein N-lipoyltransferase activity; octanoyl-acyl carrier protein-protein N-octanoyltransferase activity; octanoyl-acyl-carrier-protein-protein N-octanoyltransferase activity; octanoyl-acyl-carrier-protein:protein N-octanoyltransferase activity
Parent terms: is a acyltransferase activity, transferring groups other than amino-acyl groups; is a catalytic activity, acting on a protein
